M.vlpaapp nucleus
Caenorhabditis elegans, WormBase anatomy annotations

nucleus of pedigree M.vlpaapp

Identifier: WBbt:0002216
Parent terms: is a nucleus; is a Nucleus; part of M.vlpaapp

Genes expressed here (1):
- sem-2 (Transcription factor sem-2): WBPaper00038130
